GOMF_ER_LUMEN_PROTEIN_RETRIEVAL_RECEPTOR_ACTIVITY
Homo sapiens, MSigDB 2026.2.Hs, GO molecular function

ER lumen protein retrieval receptor activity

Exact source: GO:0046923

Members (5):
KDELR2, CEMIP, KDELR1, KDELR3, KCNIP2
